nucleosome array spacer activity
Dictyostelium discoideum, Gene Ontology annotations

A histone octamer slider activity that spaces nucleosomes along chromosomal DNA. This activity is involved in assembling chromatin in uniform nucleosome arrays to regulate transcription by RNA polymerases I, II, and III, as well as DNA replication, recombination and repair.

Identifier: GO:0140750
Synonyms: nucleosome array spacing activity
Parent terms: is a histone octamer slider activity
Aspect: molecular function
Evidence codes: IBA biological aspect of ancestor; IDA direct assay

Genes annotated directly (1):
- DDB_G0293012 (CHR group protein): enables, IDA PMID:28330902

Genes annotated directly: enables, IBA (4):
DDB_G0267556 isw DDB_G0271052 DDB_G0285205
